proton-transporting two-sector ATPase complex, proton-transporting domain
Escherichia coli K-12, Gene Ontology annotations

A protein complex that forms part of a proton-transporting two-sector ATPase complex and carries out proton transport across a membrane. The proton-transporting domain (F0, V0, or A0) includes integral and peripheral membrane proteins.

Identifier: GO:0033177
Parent terms: is a membrane protein complex; part of proton-transporting two-sector ATPase complex
Aspect: cellular component
Evidence codes: IEA electronic annotation

Genes annotated directly (1):
- atpE (ATP synthase Fo complex subunit c): part of, IEA
